Organism: Mus musculus
Source: Alliance of Genome Resources disease annotations
Evidence codes: IEA electronic annotation

Associated genes (2):
- Bax (BCL2-associated X protein): marker via orthology, IEA based on Bax (Rno)
- Ifng (interferon gamma): implicated via orthology, IEA based on IFNG (Hsa)

Further genes annotated to more specific terms (29):
- Bank1 (B cell scaffold protein with ankyrin repeats 1)
- Cat (catalase)
- Cd40 (CD40 antigen)
- Cd40lg (CD40 ligand)
- Ctla4 (cytotoxic T-lymphocyte-associated protein 4)
- Esr2 (estrogen receptor 2 (beta))
- Fas (Fas cell surface death receptor)
- Gata3 (GATA binding protein 3)
- Gja1 (gap junction protein, alpha 1)
- Gjb1 (gap junction protein, beta 1)
- Gjb2 (gap junction protein, beta 2)
- H2-Aa (histocompatibility 2, class II antigen A, alpha)
- H2-Ab1 (histocompatibility 2, class II antigen A, beta 1)
- H2-Ea (histocompatibility 2, class II antigen E alpha)
- H2-Eb1 (histocompatibility 2, class II antigen E beta)
- H2-Eb2 (histocompatibility 2, class II antigen E beta2)
- Hspd1 (heat shock protein 1 (chaperonin))
- Icam1 (intercellular adhesion molecule 1)
- Il4 (interleukin 4)
- Il6 (interleukin 6)
- Lrp2 (low density lipoprotein receptor-related protein 2)
- Mbl2 (mannose-binding lectin (protein C) 2)
- Psmb9 (proteasome (prosome, macropain) subunit, beta type 9 (large multifunctional peptidase 2))
- Ptpn22 (protein tyrosine phosphatase, non-receptor type 22 (lymphoid))
- Tbx21 (T-box 21)
- Tg (thyroglobulin)
- Tlr3 (toll-like receptor 3)
- Tshr (thyroid stimulating hormone receptor)
- Zfat (zinc finger and AT hook domain containing)

Disease: thyroiditis
Inflammatory diseases of the THYROID GLAND. Thyroiditis can be classified into acute (THYROIDITIS, SUPPURATIVE), subacute (granulomatous and lymphocytic), chronic fibrous (Riedel's), chronic lymphocytic (HASHIMOTO DISEASE), transient (POSTPARTUM THYROIDITIS), and other AUTOIMMUNE THYROIDITIS subtypes.
Identifier: DOID:7166
Parent terms: is a thyroid gland disease; is a Inflammation
Child terms with annotated genes: autoimmune thyroiditis (30)
